alanine glyoxylate aminotransferase deficiency
Homo sapiens, GenCC gene-disease validity submissions

Identifier: MONDO:0100278

Genes (1):
- AGXT (alanine--glyoxylate aminotransferase): definitive (autosomal recessive, ClinGen) PMID:1349575 PMID:2039493
